familial hyperinsulinemic hypoglycemia 2
Mus musculus, Alliance of Genome Resources disease annotations

A hyperinsulinemic hypoglycemia characterized by autosomal recessive inheritance of severe hyperinsulinemic hypoglycemia that is resistant to diazoxide treatment that has material basis in mutation in the KCNJ11 gene on chromosome 11p15.1.

Identifier: DOID:0070218
Synonyms: autosomal recessive hyperinsulinemic hypoglycemia due to Kir6.2 deficiency; HHF2
Parent terms: is a autosomal dominant disease; is a autosomal recessive disease; is a hyperinsulinemic hypoglycemia
Evidence codes: IEA electronic annotation

Associated genes (1):
- Kcnj11 (potassium inwardly rectifying channel, subfamily J, member 11): implicated via orthology, IEA based on KCNJ11 (Hsa)
